# positive regulation of acrosome reaction

Organism: Rattus norvegicus
Source: Gene Ontology annotations
Aspect: biological process
Evidence codes: IBA biological aspect of ancestor; IEA electronic annotation; ISO sequence orthology; ISS sequence or structural similarity

Any process that activates or increases the frequency, rate or extent of the acrosome reaction.

Genes annotated directly (5):
- Iqcf1 (IQ motif containing F1): involved in, IBA; IEA; ISO
- Pla2g10 (phospholipase A2, group X): involved in, ISS; ISO
- Plb1 (phospholipase B1): acts upstream of or within, ISO
- Plcb1 (phospholipase C beta 1): involved in, IEA; ISO
- Zp3 (zona pellucida glycoprotein 3): involved in, ISS; IBA; ISO

Genes annotated directly: involved in, ISO (6):
Ccdc87, Zp4, Prss37, Glra1, Fam170b, Cacna1h

Identifier: GO:2000344
Parent terms: is a regulation of acrosome reaction; is a positive regulation of reproductive process
Regulates: positively regulates acrosome reaction
